Organism: Homo sapiens
Source: miEAA, miRPathDB GO Biological process mature

microRNAs (1):
- hsa-miR-125b-5p

microRNA set: regulation of protein catabolic process at presynapse modulating synaptic transmission
